# cytoplasmic side of plasma membrane

Organism: Dictyostelium discoideum
Source: Gene Ontology annotations
Aspect: cellular component
Evidence codes: IBA biological aspect of ancestor; IDA direct assay

The leaflet of the plasma membrane that faces the cytoplasm, including any protein embedded in, attached to, or peripherally associated with it.

Genes annotated directly (6):
- rasG (Ras GTPase): is active in, IDA PMID:27821733
- rasB (Ras GTPase): part of, IDA PMID:27821733
- dagA (PH domain-containing protein): is active in, IDA (existence overlaps response to cAMP) PMID:15161938
- dhkA (HisK family protein kinase): is active in, IDA PMID:10373524
- DDB_G0282055 (C2 domain-containing protein): located in, IDA PMID:30194235
- nfaA (Ras GTPase activation domain-containing protein): located in, IDA PMID:18948008

Genes annotated directly: is active in, IBA (8):
- DDB_G0286817 (hypothetical protein)
- DDB_G0278897 (hypothetical protein)
- DDB_G0270858 (hypothetical protein)
- DDB_G0282583 (hypothetical protein)
- DDB_G0274041 (hypothetical protein)
- DDB_G0286173 (hypothetical protein)
- vps32 (SNF7 family protein)
- DDB_G0273033 (hypothetical protein)

Further genes annotated to more specific terms (15):
- gpaH (G-protein subunit alpha 8)
- gpaI (G-protein subunit alpha 9)
- gpaG (G-protein subunit alpha 7)
- gpbA (G protein b)
- gpgA (G-protein subunit gamma)
- gpaE (G-protein subunit alpha 5)
- gpaC (G-protein subunit alpha 3)
- gpaL (G-protein subunit alpha 12)
- gpaA (G-protein subunit alpha 1)
- gpaJ (G-protein subunit alpha 10)
- gpaB (G-protein subunit alpha 2)
- gpaK (G-protein subunit alpha 11)
- gpaD (G-protein subunit alpha 4)
- gpaF (G-protein subunit alpha 6)
- gbqA (G-protein alpha subunit family protein)

Identifier: GO:0009898
Synonyms: internal leaflet of plasma membrane; internal side of plasma membrane
Parent terms: is a cytoplasmic side of membrane; part of plasma membrane
Child terms with annotated genes: extrinsic component of cytoplasmic side of plasma membrane (15)
